pulmonary venoocclusive disease
Homo sapiens, GenCC gene-disease validity submissions

Identifier: MONDO:0009937

Genes (1):
- EIF2AK4 (eukaryotic translation initiation factor 2 alpha kinase 4): supportive (autosomal recessive, Orphanet) PMID:24292273
